thiocyanate peroxidase activity
Dictyostelium discoideum, Gene Ontology annotations

Catalysis of the reaction: thiocyanate + H2O2 + H+ = hypothiocyanous acid + H2O.

Identifier: GO:0036393
Parent terms: is a peroxidase activity
Aspect: molecular function
Evidence codes: IDA direct assay; IEA electronic annotation

Genes annotated directly (1):
- poxA (animal heme peroxidase family protein): enables, IDA PMID:29242189; IEA
